Set: PMC5364060-NIHMS808256-supplement-supp table1.xlsx-ES Pathway Up - Genes-Apical Junction
Species: Homo sapiens
Database: Enrichr library Rummagene signatures
Study: PMC5364060
Set type: gene sets mined from supplementary tables of open-access papers
Resource: https://rummagene.com/

Labelled up (72):
ACTB, ACTN4, ADAM23, AKT2, ALOX15B, AMIGO1, ARPC2, BAIAP2, CAP1, CD276, CD99, CDH1, CDH11, CDH3, CDH4, CDSN, CLDN14, CLDN18, CLDN19, CLDN4, CLDN7, CNN2, COL16A1, COL9A1, CRAT,
CTNND1, DMP1, EPB41L2, EVL, GAMT, GNAI1, GTF2F1, HADH, HRAS, ICAM5, JUP, KCNH2, LAMA3, LIMA1, MADCAM1, MAPK13, MPZL1, MSN, MVD, MYH10, MYH9, MYL9, NECTIN2, NECTIN4, NEGR1,
NFASC, NRTN, NRXN2, PALS1, PFN1, PLCG1, PTEN, RAC2, RHOF, RRAS, RSU1, SHC1, SKAP2, STX4, TAOK2, THY1, TJP1, TUBG1, VAV2, VCL, WASL, ZYX
